Organism: Mus musculus
Source: Enrichr
Each entry lists subunits of a protein complex or assembly.

## Myod1-Tcf3 complex (mouse)
Genes: Myod1, Tcf3

## Ng2-Grip1-Glur2 complex (mouse)
Genes: Gria2, Grip1, Cspg4

## Nitric oxide synthase-dystrophin complex, skeletal muscle (mouse)
Genes: Nos1, Dmd

## Notch1(N-TM)-Notch1(N-EC) heterodimer complex (mouse)
Genes: Notch1

## Nucleolar remodeling complex (NoRC complex) (mouse)
Genes: Gm13034, Baz2a

## OAP-1-OSP/claudin-11-ITGB1 complex (mouse)
Genes: Itgb1, Cldn11, Tspan3

## Ocrl-Cdc42 complex (mouse)
Genes: Gm7407, Ocrl

## PCNA-DNA ligase complex (mouse)
Genes: LOC100046823, Lig1, Pold2, Pold3

## PDZK1-NaPiIIa-MAP17 complex (mouse)
Genes: Slc34a1, Pdzk1, Pdzk1ip1

## PIP complex (mouse)
Genes: Gm6263, Lims1, Parva

## PLC-gamma-1-Lab-Blnk complex, BCR stimulated (mouse)
Genes: Lat2, Blnk, Plcg1

## PLC-gamma-2-Lab-Blnk complex, BCR stimulated (mouse)
Genes: Lat2, Blnk, Plcg2

## PS1-E-cadherin-catenin complex, brain (mouse)
Genes: LOC100044363, Cdh1, Ctnnb1, Psen1

## PTF1 complex (Ptf1a, Tcf12, Rbpj) (mouse)
Genes: Tcf12, Ptf1a, Rbpj

## PU.1-Sin3A-Hdac-MeCP2 complex (mouse)
Genes: Mecp2, Spi1, Sin3a, Gm4864

## PU.1-associated protein complex (mouse)
Genes: Mecp2, H2bc1, Ceacam1, Spi1, Nucleolin

## Pallidin-Mu complex (mouse)
Genes: Bloc1s6, Bloc1s5

## Par-3-p75NTR complex (mouse)
Genes: Ngfr, Pard3

## Pax7-HMT complex (mouse)
Genes: Ash2l, Wdr5, Kmt2b, Pax7

## Pcdha7-Pcdhga1 complex (mouse)
Genes: LOC100046137, Pcdhga1

## Pcdha7-Pcdhga3 complex (mouse)
Genes: Pcdhgb4, LOC100046137

## Pcdha7-Pcdhgb2 complex (mouse)
Genes: LOC100046137, Pcdhgb2

## Pcdha7-Pcdhgb4 complex (mouse)
Genes: Pcdhgb4, LOC100046137

## Pcdhga1-Pcdha4 complex (mouse)
Genes: LOC100046137, Pcdhga1

## Pcdhga1-Pcdhga3 complex (mouse)
Genes: Pcdhgb4, LOC100046137

## Pcdhga1-Pcdhgb2 complex (mouse)
Genes: LOC100046137, Pcdhgb2

## Pcdhga1-Pcdhgb4 complex (mouse)
Genes: Pcdhgb4, LOC100046137

## Pericentrin-GCP complex (mouse)
Genes: Tubgcp2, Tubgcp3, Pcnt

## Pik3r5-Pik3cg complex (mouse)
Genes: Pik3r5, Pik3cg

## Pkd2-Fpc-Kif3b complex (mouse)
Genes: Pkhd1, Kif3b, Pkd2

## Pkhd1-Pkd2 complex (mouse)
Genes: Pkhd1, Pkd2

## PlexinA1-PlexinB1 complex (mouse)
Genes: Plxna1, Plxnb1

## Presenilin-TMP21 complex (mouse)
Genes: Psenen, Aph1a, Psen1, Ncstn, Tmed10-ps

## Protein-sorting complex (Stam2, Hgs, Eps15) (mouse)
Genes: Hgs, Eps15, Stam2

## Psd3-Actn1 complex (mouse)
Genes: Psd3, Actn1

## RAD51-DMC1 complex (mouse)
Genes: Rad51, Dmc1

## RPA-MSH4-BLM complex (mouse)
Genes: Blm, Msh4, Rpa2, Rpa3, Rpa1

## Rab11Fip2-Ap2a complex (mouse)
Genes: Rab11fip2, LOC100044229, Ap2a1

## Rab27A-Melanophilin-MyosinVa complex (mouse)
Genes: Mlph, Rab27a, Myo5a

## Rab3a-Rims2-Rapgef4 complex (mouse)
Genes: Rims2, Rab3a, Rapgef4


Collection: CORUM
